Organism: Homo sapiens
Source: ChEA3, GTEx co-expression library
Content: the 300 genes whose expression follows the factor's most closely across GTEx samples

Co-expressed genes (300):
FRRS1L RGS7 GABRB3 LRRTM3 GRIA2 KRT222 DLG4 JPH4 CHRNB2 CELF4 CLVS1 MAGEE1 LRRTM2 CALM1 SCN2B GABRG2 MAP7D2 SVOP ST8SIA3 NYAP1 NSF ACTL6B TAGLN3 SLC4A10 ANKRD34C-AS1
KIF3C KCNQ2 NAP1L2 SCAMP5 ADGRB3 KCNIP4 BRINP1 ADD2 SV2A BTBD8 LHFPL4 GDAP1 MYO5A CDK5R1 PREPL NAPB ATP2B3 SYNJ1 SEPTIN3 CDK5R2 CELF5 SYT3 TSPYL4 RALYL CNKSR2
GNG3 CTXN2 HPCAL4 GPRASP3 RIPPLY2 GLRB SNAP91 TTBK1 GDAP1L1 ATP9A OLFM3 KIAA0319 PNMA8A PRMT8 FRMPD4 NDST3 RAPGEF4-AS1 NECAP1 RAB3A FAM171A2 PPP3R1 SNAP25-AS1 RTN1 KIAA1549L AAK1
PRKACB CEP15 HTR5A-AS1 ACTR3B SULT4A1 UNC13A PIANP CSRNP3 FAIM2 LMTK3 PHYHIP CALM3 PDZD4 NOL4 GDPD1 SNTG1 TSPAN7 SYP MAPK9 CACNA1B PWAR6 INA APBA1 FBXO41 BEND6
EFR3B VAMP2 ARHGEF9 GPR158 SLC12A5 NMNAT2 GRIN1 LINC02389 PRRT3 STMN3 AGAP2 TMEM59L DLGAP1 BRSK1 CASKIN1 GAD1 FAM234B ASTN1 CAMTA1 PACSIN1 ATCAY RAB39B DPF1 CPT1C PABPC1L2A
SYN2 OPCML CEND1 DLGAP3 ANK2 GRIN2B IDS RNFT2 CACNB4 CA11 BEX2 GPR158-AS1 BSN RUNDC3A PPP3CA TCEAL5 GABRB2 SCN3A KIF3A SLC35F3 MAPT GDI1 CRMP1 TERF2IP CNNM1
RIMS4 WDR17 NAP1L3 SYT11 ATP2B2 PRKCZ NRSN1 ADGRB2 ARHGAP44 ATL1 JPH3 TSPYL1 LGI1 MAP2 REEP2 SORCS3 PABPC1L2B MTMR7 FAM120A2P CPLX1 CADM2 KCNQ3 IQSEC2 DPP6 TCEAL2
ACSL6 CGREF1 FBLL1 RIMKLA PPP4R4 RAB6B PLPPR4 GRIA3 PRRT1 MAP1A DLG2 JAKMIP1 GPM6A B4GALNT1 BEX1 DCTN1-AS1 ATP6V0A1 MLLT11 SYT1 HMGCLL1 ELMOD1 CSMD1 ABI2 PGBD5 MOAP1
KIF1A CDK5 DYNC1I1 FBXL16 RTN3 TCEAL6 SLC6A17 KCNA2 ARF3 C11orf87 CYFIP2 CACNG7 PNMA2 PTPRN2 LINC01963 BEX5 ERC2 LINC01122 GNAO1 WDR7 CLIP3 DLGAP2 AASDHPPT PLPPR5 TMEM240
TRIM37 CAMK2B LRRC4B AP3B2 CAMKK1 PAK5 B4GAT1 MAPK8IP2 SLC7A14 ANKS1B SEPTIN5 KCNJ9 FSD1 WASF1 FBXO44 NSG2 LZTS3 HTR5A GABRA1 TRAPPC6B ADCY1 ATP6V1G2 GABBR1 RPH3A DNAJC6
FAM169A BEX4 DNM3 MIR124-2HG SYN1 INPP5F CPNE6 NRSN2 MAPRE3 MORN4 NDRG3 APBA2 PPP2R2B PPP2R2C ASPNAT SMIM13 SNPH ZIM2-AS1 PPFIA2 CIT SLITRK5 GPRIN1 DNM1 MIR770 LSAMP
C2orf80 STX1B EPB41L1 RAB3C CCDC184 ASIC2 CCSAP VSTM2A CDH10 CHN1 ZNF365 DACH2 LINC00641 LINC01284 KLC1 MAGEE2 AMPH KIF5C PRNP NALF1 BAIAP2-DT SEZ6 KBTBD11 ATP6V0E2 GPRASP2

Transcription factor: MYT1L (myelin transcription factor 1 like)
